# regulation of fibroblast growth factor receptor signaling pathway

Organism: Homo sapiens
Source: Harmonizome dataset GO Biological Process Annotations
Set type: biological process
Association: gene-biological process associations from curated gene annotations
Measurement: association by literature curation

Any process that modulates the frequency, rate or extent of fibroblast growth factor receptor signaling pathway activity. (Gene Ontology, GO_0040036)

Genes (29):
CTNNB1 DSTYK DUSP6 FAM20C FGFBP1 FGFBP3 FGFR2 FUZ GATA3 GPC1 HHIP LRIT3 NGFR NOG NPTN OFD1 OTX2 PDGFB PRDM14 PRKD2 RUNX2 SPRY1 SPRY2 SULF1 SULF2
TCF7L2 THBS1 WNT4 WNT5A

Link: http://amigo.geneontology.org/amigo/term/GO:0040036
